# Selective Mutism

Organism: Homo sapiens
Source: DisGeNET, all sources
Class: Mental or Behavioral Dysfunction

Score below 0.1, mostly text-mined (6):
- CNTNAP2 (contactin associated protein 2)
- FMR1 (fragile X messenger ribonucleoprotein 1)
- KRT7 (keratin 7)
- TAL1 (TAL bHLH transcription factor 1, erythroid differentiation factor)
- SCLY (selenocysteine lyase)
- FOXP2 (forkhead box P2)

UMLS: C0236818
